Organism: Homo sapiens
Source: Enrichr library Rummagene kinases
Set type: gene sets mined from supplementary tables of open-access papers
Resource: https://rummagene.com/

Genes (28):
SAA1 MFHAS1 IRGM PDXDC2P GLOD5 CNTN6 SAA2 ADA FCGR2A PDXDC1 TRIM59 FCGR2C PSME3IP1 C4A PTP4A3 FKBP10 RDH5 CCN1 SH2D1A SPATC1 FCGR2B SPSB1 C4B MEX3B CELF5
C4B_2 FASLG GBP5

Gene set: PMC10363146-41598 2023 38681 MOESM1 ESM.pdf-377-PLK3 PLK3
Study: PMC10363146
